Organism: Homo sapiens
Source: Harmonizome dataset COMPARTMENTS Text-mining Protein Localization Evidence Scores
Set type: cellular component
Association: protein-cellular component associations from automated text-mining of biomedical literature
Measurement: association by text-mining

Genes (17):
MXI1, MXD4, MXD1, MAX, MYC, MNT, SKI, SIN3A, HDAC9, ID2, HDAC1, CCND2, NCOR1, ATN1, CSNK2A1, HDAC2, HTT

Set: mad-max complex
A transcriptional repressor complex that consists of a heterodimer of the bHLH-ZIP proteins Mad and Max. (Gene Ontology, GO_0070443)
